Organism: Sus scrofa
Source: Gene Ontology annotations
Aspect: biological process
Evidence codes: IEA electronic annotation

Genes annotated directly (1):
- NPHS2 (NPHS2 stomatin family member, podocin): involved in, IEA

GO term: metanephric podocyte development
The process whose specific outcome is the progression of a metanephric glomerular visceral epithelial cell over time, from its formation to the mature structure. A metanephric glomerular visceral epithelial cell is a specialized epithelial cell that contains 'feet' that interdigitate with the 'feet' of other glomerular epithelial cells in the metanephros.
Identifier: GO:0072249
Synonyms: metanephric glomerular visceral epithelial cell development
Parent terms: is a podocyte development; is a metanephric glomerular epithelial cell development; part of metanephric podocyte differentiation
